hydrolethalus syndrome 2
Homo sapiens, Alliance of Genome Resources disease annotations

A hydrolethalus syndrome that has material basis in homozygous or compound heterozygous mutation in the KIF7 gene on chromosome 15q26.1.

Identifier: DOID:0111356
Synonyms: HLS2
Parent terms: is a hydrolethalus syndrome
Evidence codes: IAGP association of genotype and phenotype

Associated genes (1):
- KIF7 (kinesin family member 7): implicated, IAGP
